GO term: regulation of fibroblast growth factor receptor signaling pathway
Species: Caenorhabditis elegans
Database: Gene Ontology annotations
Description: Any process that modulates the frequency, rate or extent of fibroblast growth factor receptor signaling pathway activity.
Identifier: GO:0040036
Synonyms: regulation of FGF receptor signaling pathway; regulation of FGF receptor signalling pathway; regulation of FGFR signaling pathway
Parent terms: is a regulation of signal transduction; is a regulation of cellular response to growth factor stimulus
Regulates: regulates fibroblast growth factor receptor signaling pathway
Child terms with annotated genes: negative regulation of fibroblast growth factor receptor signaling pathway (2); positive regulation of fibroblast growth factor receptor signaling pathway (1)
Aspect: biological process
Evidence codes: IMP mutant phenotype

Genes annotated directly (1):
- vrk-1 (Serine/threonine-protein kinase VRK1): involved in, IMP PMID:19679119

Further genes annotated to more specific terms (3):
clr-1, sul-1, W05B10.4
